Organism: Homo sapiens
Source: MSigDB 2026.2.Hs, GO molecular function

Members (5):
BLM TIPIN MEN1 WRN RAD18

Gene set: GOMF_Y_FORM_DNA_BINDING
Y-form DNA binding
Exact source: GO:0000403
